ZNF593
Homo sapiens, Enrichr library BioPlex 2017

Set type: proteins that physically interact with the named protein or belong to its complex
Resource: http://bioplex.hms.harvard.edu/

Genes (10):
- ARRDC3 (arrestin domain containing 3)
- CCDC60 (coiled-coil domain containing 60)
- CGAS (cyclic GMP-AMP synthase)
- CHCHD10 (coiled-coil-helix-coiled-coil-helix domain containing 10)
- CLEC3A (C-type lectin domain family 3 member A)
- FGF3 (fibroblast growth factor 3)
- MECP2 (methyl-CpG binding protein 2)
- NEUROG3 (neurogenin 3)
- PRR20E (proline rich 20E)
- ZNF512 (zinc finger protein 512)
